Organism: Homo sapiens
Source: ChEA3 tissue library, endocrine glands
Content: genes co-expressed with the factor in samples of this tissue

Co-expressed genes (300):
AP1S2, LBP, ZNF277, GNAT3, TK1, OTOGL, TIMM29, AC006011.4, PSMC3IP, KRT12, MAGEA9B, CEP15, KRT75, MAGEC2, ADGRG6, FAP, RPS6KA3, MARCKS, PCSK1, TSPAN8, ATP2B1, STRIP2, CD70, LRRTM4, LRWD1,
ADAM17, EGFL6, IBSP, MAGEA1, IL36RN, RP11-272L13.4, OBP2A, ZNF14, CRYZP1, NUP153, SUCLA2P2, TRPC4, POLR2H, RAB8B, RP11-339A11.1, RP11-560A7.1, ISL2, GNG12, NAMPT, MAGEA12, HNRNPA1P29, TMEM196, MYH13, FSTL5, MTPN,
RP3-407E4.4, DSCR8, CDC42, TET1P1, GPNMB, CALU, CPD, OSR1, HMGB1P10, H2AC15, MC4R, PAGE2, MAGEA3, H1-1, HAPLN1, AKIRIN1, MMP14, CYCS, BCL2L12, PHF7, PTGER2, DSCR4, HIF1A, MRPS18BP2, SPATS1,
H3C3, RP11-959I15.1, PHF13, AK4, AC012497.2, CCL26, YES1, ACSL4, MUSK, YWHAG, SEMA3A, UBA6, AC138623.1, DYRK3, AC023128.2, COX7B2, H2AC16, GPC6, NCR3LG1, TNC, FRG1JP, ITGA5, COL11A1, PPP1R3C, RPL3P5,
SPIRE1, MED31, PSMD8, TBX18, GCNT1P2, NF1P4, NIPA2P1, MTND4P26, RP4-814D15.1, H2BC17, CLIP2, RP11-406H23.5, AC073091.2, HACD2, SERPINB2, RP11-30H9.1, TUBB3, NPAT, RCOR1, EPHA5, KLF10, NAMPTP1, RP11-335E8.1, H4C14, CDK6,
RP11-405P11.1, H2BC12L, MYH4, PTGS2, PTAR1, KHDRBS3, NAA16, SRPK2, PRUNE2, NCAPG2, RP11-156P1.2, MEX3B, RP11-447G11.1, H2BP1, H2AC13, FERMT2, ZBTB10, MMP16, H4C4, RIMBP3C, TBC1D25, ZNF776, RALGAPA1P1, LAMP2, GPR3,
CTAGE14P, H2AC14, PAICSP1, SOCS4, NUP205, SPDYE15, ADRA1D, CENPP, PCDH10, SBF1P1, RBL1, RP11-235P11.1, H3C7, RASA4CP, SHOX2, IGLV3-15, CFC1B, RP11-601H16.1, RP11-455B2.9, NLRP2B, C2orf78, RP11-361M4.1, B3GNT5, SPDYE11, CFC1,
H2AC7, MTND1P15, SEC63P1, THA1P, RP11-546B8.1, SIX4, CLDND1, PVR, SPDYE12, TIPARP, KRT18P54, H3C8, RPL36P18, DCAF8L1, CSAG1, ARF1P3, MAGEA2B, ATAD5, MTCO1P18, RP11-272L13.2, KLC3, MCM7, MAGEA2, ZNF526, MAGEA10,
EREG, KRTAP19-1, LRP12, VRTN, DHRS4L1, RPSAP13, BCAS2, HNRNPA1P26, H2BC13, FUNDC2P2, VMA21, AC005722.4, H2BC9, MKLN1, H2AC11, CFHR3, RP11-1070B7.2, SHC4, RNF17, CLCN3P1, ANKIB1, ROS1, HOXC4, SS18L2, ZNF845,
CCNE2, OR8G1, IFRD1, AHR, E2F6, TFRC, ZNF398, RP11-330M2.4, TLCD3A, SPRN, FEM1C, GABRG2, RAD17P2, FBXO32, SDCBP, UFM1, SYT1, PAGE5, AC002075.3, WNT16, FABP7, RP11-59E19.3, CCNH, PDE12, WDR76,
HSPD1P2, PCNA, C4orf46, RP11-39C10.1, TRIM9, NUP58, H3C9P, GPR15, BAZ1B, H4C8, ULBP3, OR8G5, MTHFD1P1, MDH2, DTL, OR8F1P, RP1-106C24.1, RPL7AP26, TPBG, GLO1, ZNF887P, STOML2, RLIM, PABPC1L2A, CTD-2269E23.2,
PDP1, B4GALT2, POM121C, RP11-498E11.2, RP11-174O3.1, COX6A1P2, CFL1P3, CH17-39B16.2, RP11-225N10.3, TRIM21, ONECUT2, RGS4, OR52E6, CEND1, ZNF680P1, SLC9A6, USP36, ZNF433, OR5BK1P, PRSS53, COL6A1, MAD2L2, CTBP2P8, AMD1, EZH2

Transcription factor: ZNF365 (zinc finger protein 365)
